Organism: Danio rerio
Source: ZFIN single-gene phenotypes, by affected structure or process
Aspect: biological process

Genes whose perturbation gives this phenotype (7):
- barx1 (BARX homeobox 1): (paedomorphic growth) EKW + MO1-barx1 + MO2-barx1 ZDB-PUB-080707-2
- cdh2 (cadherin 2, type 1, N-cadherin (neuronal)): (delayed) cdh2<tm101/tm101> ZDB-PUB-130222-15
- pitx2 (paired-like homeodomain 2): (disrupted) pitx2<sny6/sny6> (AB/TU) ZDB-PUB-160615-2; (disrupted) pitx2<sny7/sny7> (AB/TU) ZDB-PUB-160615-2
- shha (sonic hedgehog signaling molecule a): (arrested) WT + MO1-shha ZDB-PUB-101209-2
- shhb (sonic hedgehog signaling molecule b): (arrested) WT + MO2-shhb ZDB-PUB-101209-2
- sp7 (Sp7 transcription factor): (decreased occurrence) sp7<zf3239/zf3239> (AB) ZDB-PUB-200103-1
- wnt10a (wingless-type MMTV integration site family, member 10a): (arrested) WT + MO2-wnt10a ZDB-PUB-171128-21; (arrested) WT + MO1-wnt10a ZDB-PUB-171128-21

Further genes annotated to more specific terms (4):
slc35b2, extl3, ext2, atp2b1a

Phenotype: odontogenesis
The process whose specific outcome is the progression of a tooth or teeth over time, from formation to the mature structure(s). A tooth is any hard bony, calcareous, or chitinous organ found in the mouth or pharynx of an animal and used in procuring or masticating food.
Identifier: GO:0042476
Synonyms: odontogeny; odontosis; tooth morphogenesis
Parent terms: is a animal organ morphogenesis
Child terms with annotated genes: tooth mineralization (4); odontogenesis of dentin-containing tooth (1)
